Organism: Homo sapiens
Source: Enrichr
Each entry lists genes annotated to a Gene Ontology molecular function.

GCK, HK1, HK2, HK3, HKDC1 (Fructokinase Activity (GO:0008865))
RPS6KA1, RPS6KA2, RPS6KA3, RPS6KA4, RPS6KA6 (Ribosomal Protein S6 Kinase Activity (GO:0004711))
SLC16A1, SLC16A3, SLC16A7, SLC32A1, SLC5A12, SLC5A8 (Secondary Active Monocarboxylate Transmembrane Transporter Activity (GO:0015355))
ADRA2C, ADRB1, APLP1, GRK2, UCHL1 (Alpha-2A Adrenergic Receptor Binding (GO:0031694))
SPTLC1, SPTLC2, SPTLC3, SPTSSA, SPTSSB (Serine C-palmitoyltransferase Activity (GO:0004758))
CPD, CPVL, CTSA, PRCP, SCPEP1 (Serine-type Carboxypeptidase Activity (GO:0004185))
HTR3A, HTR3B, HTR3C, HTR3D, HTR3E, HTR4 (Serotonin Receptor Activity (GO:0099589))
HTR3A, HTR3B, HTR3C, HTR3D, HTR3E (Serotonin-gated Monoatomic Cation Channel Activity (GO:0022850))
CHM, FNTA, PGGT1B, PTAR1, RABGGTA, RABGGTB (Protein Geranylgeranyltransferase Activity (GO:0004661))
ALOX5AP, GSTM4, LTC4S, MGST2, MGST3 (Leukotriene-C4 Synthase Activity (GO:0004464))
AGMO, PAH, TH, TPH1, TPH2 (Oxidoreductase Act, Reduced Pteridine as One Donor, and Incorp of One Atom of Oxygen (GO:0016714))
EXD2, EXO5, ISG20, MEIOB, POLE, POLG, TATDN3 (Single-stranded DNA 3'-5' DNA Exonuclease Activity (GO:0008310))
MC1R, MC2R, MC3R, MC4R, MC5R (Corticotropin Receptor Activity (GO:0004978))
DNA2, EXO1, FAN1, FEN1, GEN1, MGME1, MUS81, SLX1A (Flap Endonuclease Activity (GO:0048256))
CYP1A1, CYP4A11, CYP4F11, CYP4F2, CYP4F3 (Long-chain Fatty Acid Omega-Hydroxylase Activity (GO:0102033))
CIRBP, MAP3K20, MRPS18A, MRPS18C, MRPS6, RPS3, UTP23 (Small Ribosomal Subunit rRNA Binding (GO:0070181))
LEMD3, PRPF31, RBM23, RBM39, SNRPB, SNRPN (SnRNP Binding (GO:0070990))
DDX55, MRPL11, NSUN4, RPL12, RPL23, RPLP0, RPUSD4 (Large Ribosomal Subunit rRNA Binding (GO:0070180))
CAMK2D, COMMD1, NEDD4, NEDD4L, PCSK9, DDI2, SCN1B, SCN3B (Sodium Channel Inhibitor Activity (GO:0019871))
SLC4A10, SLC4A4, SLC4A5, SLC4A7, SLC4A8, SLC4A9 (Sodium:bicarbonate Symporter Activity (GO:0008510))
MAN2A1, MAN2A2, MAN2B1, MAN2B2, MAN2C1, MANEA, MANEAL (Alpha-mannosidase Activity (GO:0004559))
SPTLC1, SPTLC2, SPTLC3, SPTSSA, SPTSSB (C-palmitoyltransferase Activity (GO:0016454))
ENPP7, SMPD1, SMPD2, SMPD3, SMPD4, SMPDL3A (Sphingomyelin Phosphodiesterase Activity (GO:0004767))
ENPP7, SMPD1, SMPD2, SMPD3, SMPDL3A (Sphingophospholipase Activity (GO:0120570))
CERS1, CERS2, CERS3, CERS4, CERS5, CERS6, TLCD3B (Sphingosine N-acyltransferase Activity (GO:0050291))
CHST1, CHST2, CHST3, CHST4, CHST5, CHST6, CHST7 (N-acetylglucosamine 6-O-sulfotransferase Activity (GO:0001517))
GPR12, GPR3, GPR6, S1PR1, S1PR2, SPHK1, SPHK2 (Sphingosine-1-phosphate Receptor Activity (GO:0038036))
CEL, CES1, LCAT, LDAH, LIPA, LIPE, NCEH1 (Sterol Ester Esterase Activity (GO:0004771))
APTX, MSH2, MSH3, MSH6, MUTYH, TDG (Mismatched DNA Binding (GO:0030983))
NUDT10, NUDT11, NUDT3, NUDT4, NUDT4B (Endopolyphosphatase Activity (GO:0000298))
DAB2IP, FBXL2, FOXM1, NLRC3, PIK3AP1, PTPN13, SACK1A, SACK1B (Phosphatidylinositol 3-Kinase Regulatory Subunit Binding (GO:0036312))
ADRA1A, ADRA1B, ADRA1D, ADRA2A, ADRA2B, ADRA2C (Alpha-adrenergic Receptor Activity (GO:0004936))
BCKDHA, BCKDHB, DHTKD1, OGDH, OGDHL, PDHA1, PDHA2, PDHB (Oxidoreductase Act, Acting on the Aldehyde or Oxo Group of Donors, Disulfide as Acceptor (GO:0016624))
GNAO1, GNAS, PDYN, PENK, PNOC (Opioid Receptor Binding (GO:0031628))
DAPK1, LRRK2, NSF, SNAP25, STXBP1, SYT1 (Syntaxin-1 Binding (GO:0017075))
ADAP1, ADAP2, ASTN2, ITPR3, SYT2 (Inositol 1,3,4,5 Tetrakisphosphate Binding (GO:0043533))
HSP90AA1, HSP90AB1, PDE2A, SRP72, STUB1 (TPR Domain Binding (GO:0030911))
AQP6, ASIC1, ASIC2, ASIC3, PACC1, PKD1L3, PKD2L1, ZACN (PH-gated Monoatomic Ion Channel Activity (GO:0160128))
BAZ1B, BUB1, CDK1, CDK2, VRK1 (Histone Kinase Activity (GO:0035173))
DGAT1, DGAT2, DGAT2L6, MOGAT1, MOGAT2, MOGAT3 (Diacylglycerol O-acyltransferase Activity (GO:0004144))

Collection: GO Molecular Function 2026
